tetrahydrobiopterin metabolic process (GO:0046146)
Homo sapiens, miEAA, GO Annotations indirect mature

microRNAs (33):
hsa-miR-548ad-5p, hsa-miR-4659b-3p, hsa-miR-548j-5p, hsa-miR-548ap-5p, hsa-miR-548ae-5p, hsa-miR-548ab, hsa-miR-548bb-5p, hsa-miR-548k, hsa-miR-548as-5p, hsa-miR-548a-5p, hsa-miR-548ay-5p, hsa-miR-548av-5p, hsa-miR-1-3p, hsa-miR-335-5p, hsa-miR-548ak, hsa-miR-548h-5p, hsa-miR-548b-5p, hsa-miR-4659a-3p, hsa-miR-548am-5p, hsa-miR-548ar-5p, hsa-miR-548aq-5p, hsa-miR-548w, hsa-miR-548au-5p, hsa-miR-559, hsa-miR-8054,
hsa-miR-6875-3p, hsa-miR-548l, hsa-miR-452-3p, hsa-miR-548i, hsa-miR-548o-5p, hsa-miR-548c-5p, hsa-miR-548d-5p, hsa-miR-548y
